# PMC9746874-DataSheet1.PDF-20-HOXB7 HOXB7

Organism: Homo sapiens
Source: Enrichr library Rummagene transcription factors
Set type: gene sets mined from supplementary tables of open-access papers
Resource: https://rummagene.com/

Genes (43):
- HTRA1 (HtrA serine peptidase 1)
- HSPA5 (heat shock protein family A (Hsp70) member 5)
- IFITM1 (interferon induced transmembrane protein 1)
- HSPB1 (heat shock protein family B (small) member 1)
- ID4 (inhibitor of DNA binding 4)
- IDS (iduronate 2-sulfatase)
- IER3 (immediate early response 3)
- HSPD1 (heat shock protein family D (Hsp60) member 1)
- IGFBP7 (insulin like growth factor binding protein 7)
- HSPH1 (heat shock protein family H (Hsp110) member 1)
- IDH3G (isocitrate dehydrogenase (NAD(+)) 3 non-catalytic subunit gamma)
- HSP90B1 (heat shock protein 90 beta family member 1)
- IGF1 (insulin like growth factor 1)
- ID2 (inhibitor of DNA binding 2)
- IFITM2 (interferon induced transmembrane protein 2)
- IER2 (immediate early response 2)
- HSPA1B (heat shock protein family A (Hsp70) member 1B)
- HSBP1 (heat shock factor binding protein 1)
- IGFBP5 (insulin like growth factor binding protein 5)
- HSP90AA1 (heat shock protein 90 alpha family class A member 1)
- IGFBP6 (insulin like growth factor binding protein 6)
- IFT20 (intraflagellar transport 20)
- HSPB6 (heat shock protein family B (small) member 6)
- IFI27L2 (interferon alpha inducible protein 27 like 2)
- IGFBP3 (insulin like growth factor binding protein 3)
- HSPB2 (heat shock protein family B (small) member 2)
- HSP90AB1 (heat shock protein 90 alpha family class B member 1)
- HSPA1A (heat shock protein family A (Hsp70) member 1A)
- HSPA8 (heat shock protein family A (Hsp70) member 8)
- IER3IP1 (immediate early response 3 interacting protein 1)
- ID3 (inhibitor of DNA binding 3)
- IFI27L1 (interferon alpha inducible protein 27 like 1)
- HSPG2 (heparan sulfate proteoglycan 2)
- HSPE1 (heat shock protein family E (Hsp10) member 1)
- HSP90AB3P (heat shock protein 90 alpha family class B member 3, pseudogene)
- IGFBP4 (insulin like growth factor binding protein 4)
- HSD17B10 (hydroxysteroid 17-beta dehydrogenase 10)
- IAH1 (isoamyl acetate hydrolyzing esterase 1 (putative))
- HSF1 (heat shock transcription factor 1)
- HSP90AA4P (heat shock protein 90 alpha family class A member 4, pseudogene)
- IFITM3 (interferon induced transmembrane protein 3)
- HSP90B2P (heat shock protein 90 beta family member 2, pseudogene)
- IFI27 (interferon alpha inducible protein 27)

Study: PMC9746874
